ASCC3 (Homo sapiens): relations recorded in curated interaction databases

ASCC3 interacts with ABT1 (BioGRID) [PMID 33961781]; ALKBH3 (IntAct/BioGRID) [PMID 25944111, 26186194, 28514442, 33961781]; ARPC5 (IntAct/BioGRID) [PMID 24981860]; ASCC1 (IntAct/BioGRID/HPRD) [PMID 12077347, 26186194, 28514442, 29997253, 32099016, 33961781]; ASCC2 (IntAct/BioGRID/HPRD) [PMID 12077347, 26344197, 28514442, 29997253, 30875366, 32099016 and 2 more]; ATG16L1 (BioGRID) [PMID 30196744, 37689310]; ATXN2 (HPRD) [PMID 17000644]; ATXN2L (HPRD) [PMID 17000644]; B4GALT2 (BioGRID) [PMID 33961781]; BAG2 (BioGRID) [PMID 33961781]; BAP1 (BioGRID) [PMID 35446349]; BCAR1 (IntAct) [PMID 28007913]; BEX1 (BioGRID) [PMID 33961781]; BRD1 (BioGRID) [PMID 31753913]; BRD7 (BioGRID) [PMID 30940648]; BRPF3 (BioGRID) [PMID 31753913]; CAND1 (IntAct/BioGRID) [PMID 21145461]; CAPRIN1 (BioGRID) [PMID 35271311]; CC2D2A (IntAct/BioGRID) [PMID 26638075]; CCDC8 (BioGRID) [PMID 24711643]; CCNF (BioGRID) [PMID 36114006]; CD74 (IntAct/BioGRID) [PMID 30833792]; CDC14A (BioGRID) [PMID 28675297]; CDC34 (BioGRID) [PMID 29564676]; CDK1 (IntAct/BioGRID) [PMID 26496610].
ASCC3 interacts with CEP128 (IntAct/BioGRID) [PMID 26638075]; CEP170 (IntAct/BioGRID) [PMID 26638075]; CFTR (IntAct) [PMID 36012204]; CGAS (BioGRID) [PMID 30471916]; CHD3 (BioGRID) [PMID 28977666]; CIAO2A (BioGRID) [PMID 33961781]; CIB2 (BioGRID) [PMID 33961781]; CLK3 (HPRD) [PMID 17000644]; CUL3 (BioGRID) [PMID 35563538]; DCAF11 (BioGRID) [PMID 37689310]; DCAF4 (BioGRID) [PMID 37689310]; DCPS (BioGRID) [PMID 29478914]; DDB2 (HPRD) [PMID 17000644]; DDX3X (BioGRID) [PMID 29395067]; DDX6 (BioGRID) [PMID 35271311]; DDX60 (IntAct/BioGRID) [PMID 30833792]; DGCR2 (BioGRID) [PMID 33961781]; DGKZ (BioGRID) [PMID 33961781]; DIABLO (BioGRID) [PMID 35941108]; DISC1 (IntAct) [PMID 31413325]; DNAJA2 (BioGRID) [PMID 33957083, 33961781]; DNAJC7 (BioGRID) [PMID 33957083, 33961781]; DUSP2 (BioGRID) [PMID 28675297]; EEF1AKMT3 (BioGRID) [PMID 33961781]; EIF3B (BioGRID) [PMID 35271311].
ASCC3 interacts with EIF3F (BioGRID) [PMID 19615732]; EIF3G (BioGRID) [PMID 35271311]; EIF3H (IntAct) [PMID 19615732]; ENO1 (BioGRID) [PMID 22658674]; ENTPD1 (BioGRID) [PMID 33961781]; ESR1 (IntAct/BioGRID) [PMID 31527615]; ESR2 (BioGRID) [PMID 29509190]; EZH2 (BioGRID) [PMID 27634302]; FAM98A (HPRD) [PMID 17000644]; FBXO32 (BioGRID) [PMID 33462405]; FBXW7 (BioGRID) [PMID 33658012]; FXR2 (BioGRID) [PMID 29395067]; G3BP1 (IntAct/BioGRID) [PMID 19615732]; G3BP2 (IntAct/BioGRID) [PMID 19615732]; GBF1 (BioGRID) [PMID 31519766]; GOLGA1 (BioGRID) [PMID 34079125]; GSK3A (BioGRID) [PMID 36779422]; GSK3B (BioGRID) [PMID 36779422]; GSPT1 (BioGRID) [PMID 35271311]; HCCS (IntAct/BioGRID) [PMID 28514442, 33961781]; HDAC1 (BioGRID) [PMID 34709266]; HDLBP (BioGRID) [PMID 36244648]; HECW2 (BioGRID) [PMID 24163370]; HNRNPCL2 (BioGRID) [PMID 33961781]; HSD17B7P2 (BioGRID) [PMID 33961781].
ASCC3 interacts with HSPB8 (BioGRID) [PMID 33961781]; IFI16 (BioGRID) [PMID 25693804]; IMPDH2 (BioGRID) [PMID 34079125]; INF2 (BioGRID) [PMID 33961781]; IQGAP1 (IntAct/BioGRID) [PMID 26496610]; ISG15 (BioGRID) [PMID 33024031]; KDM1A (BioGRID) [PMID 34709266]; KLHL34 (BioGRID) [PMID 33961781]; LBX1 (HPRD) [PMID 17000644]; LGALS9 (BioGRID) [PMID 31995728]; LGR4 (BioGRID) [PMID 24639526]; LMBR1L (BioGRID) [PMID 31073040]; LRPAP1 (HPRD) [PMID 17000644]; LRRC31 (BioGRID) [PMID 33005030]; LRRC59 (BioGRID) [PMID 32788342]; LRRK2 (IntAct) [PMID 31046837]; MCAT (HPRD) [PMID 17000644]; MEIS1 (HPRD) [PMID 17000644]; MIB1 (BioGRID) [PMID 31462741]; MKRN2 (BioGRID) [PMID 29395067]; MOV10 (BioGRID) [PMID 22658674]; MYC (BioGRID) [PMID 29467282]; NCOR2 (HPRD) [PMID 17000644]; NDN (IntAct/BioGRID) [PMID 32529326]; NFX1 (BioGRID) [PMID 31059266].
ASCC3 interacts with NOG (BioGRID) [PMID 33961781]; NOTCH1 (IntAct/BioGRID) [PMID 23022380]; NPM1 (BioGRID) [PMID 35271311]; NPM3 (BioGRID) [PMID 35271311]; NR2C2 (BioGRID) [PMID 30463901]; NT5C (BioGRID) [PMID 33961781]; NTRK1 (BioGRID) [PMID 25921289]; NUFIP2 (HPRD) [PMID 17000644]; NXF1 (BioGRID) [PMID 22658674]; OGDH (HPRD) [PMID 17000644]; OTUD6B (IntAct/BioGRID) [PMID 19615732]; PABPC1 (BioGRID) [PMID 28757607]; PABPC5 (BioGRID) [PMID 33961781]; PAIP1 (BioGRID) [PMID 29395067]; PBXIP1 (HPRD) [PMID 17000644]; PHF21A (BioGRID) [PMID 34709266]; PLBD1 (BioGRID) [PMID 33961781]; PLEKHA4 (BioGRID) [PMID 31091453]; PML (HPRD) [PMID 17000644]; PPP4R1L (BioGRID) [PMID 33961781]; PSPC1 (BioGRID) [PMID 35271311]; PTEN (BioGRID) [PMID 31685992]; PTGES3 (BioGRID) [PMID 33961781]; PTPN6 (BioGRID) [PMID 28675297]; PUDP (BioGRID) [PMID 33961781].
ASCC3 interacts with PURG (BioGRID) [PMID 33961781]; PVALB (BioGRID) [PMID 33961781]; PYCR1 (IntAct/BioGRID) [PMID 30021884]; RACK1 (BioGRID) [PMID 35271311]; RAF1 (IntAct/BioGRID) [PMID 36244648, 37045861]; RARA (BioGRID) [PMID 35271311]; RBBP4 (BioGRID) [PMID 35271311]; RBM33 (HPRD) [PMID 17000644]; RBM4B (BioGRID) [PMID 33961781]; RBM8A (BioGRID) [PMID 35271311]; RCOR1 (BioGRID) [PMID 34709266]; RECQL4 (BioGRID) [PMID 29229926]; RIOK3 (BioGRID) [PMID 35271311]; RLF (HPRD) [PMID 17000644]; RPS10 (BioGRID) [PMID 33961781]; RPS11 (BioGRID) [PMID 35271311]; RPS13 (BioGRID) [PMID 33961781]; RPS16 (BioGRID) [PMID 35271311]; RPS2 (BioGRID) [PMID 26186194, 33961781]; RPS20 (BioGRID) [PMID 34079125]; RPS3 (BioGRID) [PMID 28757607, 33961781]; RPS6 (BioGRID) [PMID 33961781]; SIRT6 (BioGRID) [PMID 34244565]; SIRT7 (BioGRID) [PMID 22586326]; SKIL (BIND/IntAct/BioGRID/HPRD) [PMID 15231748].
ASCC3 interacts with SOX2 (IntAct/BioGRID) [PMID 23667531]; SRP68 (BioGRID) [PMID 35271311]; SRP9 (BioGRID) [PMID 35271311]; STAU1 (BioGRID) [PMID 29395067, 36232890]; STIP1 (BioGRID) [PMID 33239621]; SUMO2 (HPRD) [PMID 17000644]; SUMO3 (IntAct) [PMID 17000644]; TDRD3 (BioGRID) [PMID 29395067]; THBS3 (IntAct/BioGRID) [PMID 26186194, 28514442, 33961781]; TIGD4 (BioGRID) [PMID 34133714]; TIPARP (BioGRID) [PMID 35439318]; TOMM40 (HPRD) [PMID 17000644]; TRAF3 (IntAct) [PMID 34591642]; TRIM28 (BioGRID) [PMID 29955894]; TRIM52 (BioGRID) [PMID 33961781]; TRIM56 (BioGRID) [PMID 29395067]; TRIM67 (BioGRID) [PMID 36215168]; TRIP4 (BioGRID/HPRD) [PMID 12077347, 27684187, 32099016, 33961781]; TSR1 (HPRD) [PMID 17000644]; TTC9C (BioGRID) [PMID 33961781]; UBC (BioGRID) [PMID 28190767]; UBXN6 (BioGRID) [PMID 33961781]; USP10 (BioGRID) [PMID 32382008]; VIM (IntAct/BioGRID) [PMID 30021884]; VIRMA (BioGRID) [PMID 29507755].
ASCC3 interacts with WWP2 (BioGRID) [PMID 31048545]; ZNF252P-AS1 (BioGRID) [PMID 33961781]; ZNF263 (IntAct/BioGRID) [PMID 28514442, 33961781]; ZNF598 (BioGRID) [PMID 28757607].
ASCC3 is in a complex with ASCC1 (IntAct/CORUM) [PMID 12077347, 14681455, 29997253]; ASCC2 (IntAct/CORUM) [PMID 12077347, 14681455, 28757607, 29997253, 32099016, 32579943]; TRIP4 (IntAct/CORUM) [PMID 12077347, 14681455, 28757607, 32099016, 32579943].